# Metamfetamine

Organism: Homo sapiens
Source: Probes & Drugs

Targets (14):
- ADRA1B (adrenoceptor alpha 1B): antagonist
- ADRA2A (adrenoceptor alpha 2A): agonist
- ADRA2B (adrenoceptor alpha 2B): agonist
- ADRA2C (adrenoceptor alpha 2C): agonist
- DRD2 (dopamine receptor D2): agonist
- MAOA (monoamine oxidase A): inhibitor
- MAOB (monoamine oxidase B): inhibitor
- SIGMAR1 (sigma receptor chaperone 1): biochemical pActivity 5.08
- SLC18A1 (solute carrier family 18 member A1): inhibitor
- SLC18A2 (solute carrier family 18 member A2): inhibitor; biochemical pActivity 5.61
- SLC6A2 (solute carrier family 6 member 2): inhibitor; drug target
- SLC6A3 (solute carrier family 6 member 3): inhibitor; drug target
- SLC6A4 (solute carrier family 6 member 4): inhibitor; drug target
- TAAR1 (trace amine associated receptor 1): agonist; cellular pActivity 5.86
